# UDP-N-acetylgalactosamine transmembrane transporter activity

Organism: Drosophila melanogaster
Source: Gene Ontology annotations
Aspect: molecular function
Evidence codes: IBA biological aspect of ancestor; IDA direct assay

Enables the transfer of a N-acetylgalactosamine from one side of a membrane to the other. N-acetylgalactosamine is a substance composed of N-acetylgalactosamine, a common structural unit of oligosaccharides, in glycosidic linkage with uridine diphosphate.

Genes annotated directly (2):
- Ugalt (UDP-galactose transporter): enables, IDA PMID:11784306
- frc (fringe connection): enables, IBA

Shown not to apply (1):
- nac (neuronally altered carbohydrate): enables, IDA PMID:16344471

Identifier: GO:0005463
Parent terms: is a pyrimidine nucleotide-sugar transmembrane transporter activity
